# threonine deaminase activity

Organism: Rattus norvegicus
Source: Gene Ontology annotations
Aspect: molecular function
Evidence codes: EXP inferred from experiment; IBA biological aspect of ancestor; IDA direct assay; IEA electronic annotation; ISO sequence orthology

Catalysis of the reaction: L-threonine = 2-oxobutanoate + NH4.

Genes annotated directly (2):
- Sdsl (serine dehydratase-like): enables, IDA PMID:33079132; IEA; ISO
- Sds (serine dehydratase): enables, IDA PMID:15618015; EXP PMID:7581747; IEA; IBA; 1 more

Identifier: GO:0004794
Synonyms: L-threonine ammonia-lyase (2-oxobutanoate-forming); L-threonine ammonia-lyase activity; L-threonine deaminase activity; L-threonine dehydratase activity; threonine dehydrase activity
Parent terms: is a ammonia-lyase activity
